Propithecus diadema diadema: curated Gene Ontology annotations
Source: UniProt-GOA
Evidence codes: ISS sequence or structural similarity

NADH dehydrogenase (ubiquinone) activity (molecular function, GO:0008137)
- MT-ND4L (NADH-ubiquinone oxidoreductase chain 4L): enables, ISS

mitochondrial inner membrane (cellular component, GO:0005743)
- MT-CYB (Cytochrome b): located in, ISS
- MT-ND4L: located in, ISS

respiratory chain complex I (cellular component, GO:0045271)
- MT-ND4L: part of, ISS
